Organism: Danio rerio
Source: Alliance of Genome Resources disease annotations
Evidence codes: IEA electronic annotation

Associated genes (1):
- bmp15 (bone morphogenetic protein 15): implicated via orthology, IEA based on BMP15 (Hsa)

Disease: ovarian dysgenesis 2
A 46 XX gonadal dysgenesis that has material basis in mutation in the BMP15 gene on chromosome Xp11.
Identifier: DOID:0080494
Synonyms: BMP15-RELATED DISORDER; hypergonadotropic ovarian dysgenesis, X-linked; hypergonadotropic ovarian failure due to ovarian dysgenesis; ODG2
Parent terms: is a X-linked monogenic disease; is a 46 XX gonadal dysgenesis
